Organism: Mus musculus
Source: MSigDB 2026.2.Mm, Mammalian Phenotype Ontology

Members (50):
AA467197 Ahsp Aifm1 Alkbh7 Apex1 Atmin Cc2d1a Ccdc6 Ccs Clp1 Cp Crybb2 Cth Ddias Ercc1 Erp29 Gclm Glrx Gpx1 Gpx7 Hspa1b Mapkap1 Mir144 Mir451a Mtfr1
Nfe2l2 Ntmt1 Pafah2 Plek2 Ppif Prdx1 Prdx2 Reg2 Rgn Rit1 Selenov Sesn2 Shc1 Sirt7 Slc1a1 Slc1a3 Sprr2f Stc2 Tbc1d24 Tmem175 Ucp2 Ung Vasn Wrn Zfp36

Gene set: MP_ABNORMAL_RESPONSE_TO_OXIDATIVE_STRESS
any anomaly in the process that results in a change in state or activity of a cell or an organism (in terms of movement, secretion, enzyme production, gene expression, etc.) as a result of oxidative stress, a state often resulting from exposure to high levels of reactive oxygen species, e.g. superoxide anions, hydrogen peroxide (H2O2), and hydroxyl radicals
Exact source: MP:0014824
